POLR2A_K562_hg19_4
Homo sapiens, Harmonizome dataset ENCODE Transcription Factor Binding Site Profiles

Set type: transcription factor binding site profile
Association: gene-transcription factor binding site profile associations by binding of transcription factor near transcription start site of gene in cell line
Measurement: transcription factor DNA-binding by ChIP-seq

Genes (2519):
ID3, GALNT7, IBTK, CCL24, HADHA, LOC150776, ICAM4, HRC, NDUFB2, PAGR1, UBE2F, BCAS3, CKAP2, LOC440028, KRT19, PPP2CA, BCOR, ZBTB42, CENPA, ARHGAP4, BUD31, COLGALT2, TAF1, PPIL2, U2SURP,
CCDC88A, DYNLT4, PNO1, TYMS, KAZALD1, ZNF83, CDK4, TBX18, TGOLN2, AEN, SNORD52, UTP11, EMC1, LYN, SRCAP, ATP5MC2, DNMT3B, NDUFC1, RAB11FIP1, NOA1, ANKRD39, MIR4736, PRPF38B, PRRT3, WDR55,
MSH6, CRIPT, ZNF655, IFNAR2, COQ10B, SLC9A8, ST3GAL3, OARD1, TNPO3, USP6NL, HMGA1, SLC25A40, CBFA2T3, ATPSCKMT, VCPIP1, ZNF467, CS, GNPAT, RALGDS, FUT2BP, RNF113A, LARS1, HMGCS1, DDX39B, LMBR1,
PDCL3, ATOX1, MIR200C, VPS9D1, POLR1D, DPP3, TRPM7, RPLP2, USP2, STRADA, TCAP, BUD23, BRCA2, RPL21P28, COMTD1, SLC25A13, SERTAD1, CMPK1, SPN, TGIF2-RAB5IF, LOC93622, SRSF2, CUTA, PAQR4, TOMM70,
MRPL40, PSMD9, RNF168, PTPN7, MZT2B, EGR1, AIRIM, MBLAC2, UIMC1, CCDC148, PDLIM7, CKLF, STAT5B, ZNF428, TBL2, RSBN1L, LOXL3, PNRC2, INTS7, TBX6, ZKSCAN2, PI4KA, ATF1, NAA15, OXSR1,
HIRA, DEF6, RBBP5, IL17RC, KRIT1, MRPS16, KIAA1328, ZCWPW1, CSNK1A1, POLI, PNPLA8, MIR4781, ZNF668, RNPEPL1, CKS1B, THOC6, LRPPRC, R3HDM1, PPM1F, PMF1-BGLAP, RBM15, ELOVL5, TNFRSF10A, FAF2, RAN,
HYOU1, RIN1, TUBB4B, PSMD5, SCAF4, ERMARD, LRCH1, MIR933, TMEM243, CLCN3, TDRD3, CELSR3, PROSER2, NR4A2, ZNF276, CBR4, MIR4651, MAPK1, PCBP1, TSC22D4, GUF1, COPS4, BCR, HSPB2-C11orf52, PRPF40A,
NUDC, VPS26A, MAPKAPK3, CNOT6L, PQBP1, DCAF8, LRRC41, NIPBL, CDK6, DALRD3, AMPD2, APBB3, HMBS, BUB1, FKBP2, GORASP1, SDHC, TAL1, DNAJB2, POC1B-GALNT4, RPS26, LOC100130987, STARD3NL, SNORD46, BCL2L13,
AMD1, DCAF13, PYCR2, ARFGAP2, NDUFB11, MAP3K8, GTF3A, MYLIP, CCNT2, ARRDC2, ZMPSTE24, PLK4, MYD88, JRKL, TMEM41B, MOB1B, RNF149, GBA1, ALG6, HMGXB3, GABPB1, TTC7A, MST1, DBNDD2, SMC3,
ANXA4, MCM7, MBOAT1, TRAPPC14, LCMT2, ABCA2, YY1AP1, CPSF3, FEN1, AP4M1, EPC1, LSM10, ID1, SEC14L1, KLLN, GBA1LP, BCAP29, PPP6R1, RTL10, PRAME, ADGRE5, MDC1, ZNF639, CLTC, FNTA,
GALNT5, GSS, WDR27, TSACC, LNX2, SCARNA2, LOC648691, UQCRQ, MBLAC1, TMEM37, SLC22A4, AZI2, FBXL19-AS1, SLC49A3, PPIL3, DONSON, ETS2, NQO1, COP1, DDB1, ICE1, SLC75A1, TYMSOS, PCCB, YIF1A,
CXCL3, ATG16L2, MUS81, SNAP29, RNF207, SLC50A1, CFAP97, IMMT, FBXO42, MUC1, ITGB1BP1, HELQ, ZBTB1, HDDC3, B3GALNT2, TKFC, PDSS2, PHF10, ADCK5, RFC2, ACAD9, KHDC1, KRT3, TMEM167A, RNF5P1,
SUCO, KCTD21, JMJD1C, LIMD1, ATP5MF-PTCD1, HAUS8, MCM3AP, PRKRA, ZC3H6, KMT2A, TBC1D2, F2RL3, ZNF33A, MDH2, CCT5, SERPINB1, TOP3B, STIM1, NOP10, WDR38, PIGP, COG2, SLC37A4, FANCD2, SEMA4C,
RUBCN, VCL, OBSL1, TAF10, RCAN3AS, ZNF438, CAV2, UBL4A, TTC31, UBN2, CREB3L4, MIR4690, TMEM59, AHNAK, AFF1, NOM1, CIDECP1, ZHX1-C8orf76, SDF2L1, QTMAN, SKP1, CENPL, SLC18B1, ZFAT, AP1AR,
TMEM167B, DHRS12, BLTP3A, HMGCR, SARAF, THRAP3, PRKAR1B, ZNF697, CDKN2AIP, ARL5A, MTERF3, MRPS17, LAMA5, LTN1, EIF4EBP1, FADD, TIA1, BSDC1, PPP4R3B, RAF1, NDUFV1, PRXL2B, KIF15, CUL4A, CARS1,
NFYA, POLK, KIF22, NFKBIE, MIR1207, ZNF212, SLC6A6, CD46, C2CD2, XYLB, RBM14, BACC1, RRP1B, HTATIP2, EFNA1, DMXL1, NKTR, PPM1K, SKA3, UCHL3, TIMM10, OSBPL9, ALG3, BRAP, ANXA2R,
H2AX, REPIN1, DNM1, RGCC, MYO9B, KDM4C, WDR6, MTX1, TMEM168, OCIAD1, CAMLG, CHD1L, C14orf119, MSL2, TMEM116, SPRED2, PKM, INTS9, PGGHG, AHCYL1, BAZ2A, RPS13, FLOT2, MAP1LC3B2, PIGF,
PMVK, TAF3, OSBPL6, COPS2, SPRY2, SETD4, NDUFS6, CXXC5, AP4B1, ZDHHC12, RASIP1, RASGRP2, H2AZ2, ESYT1, NOLC1, KMT2C, OGA, RAP1GAP, PNMT, TTPAL, DCUN1D2, DLEU2, PEBP1, CAP1, PCGF5,
NNT, TXNRD2, LMNB1, ARL15, TRIM58, ENSA, ARFIP2, PRCD, UBAC2-AS1, VEGFA, DSC2, AGAP3, SFXN4, ZC3H15, VPS37B, UBP1, TRAPPC8, UBE2L3, SPOCD1, ABHD5, MDK, ZP3, MIR4734, NRDC, NANP,
MAP3K12, POLR3B, TUBB3, RAB10, NELFA, SELENOH, IVNS1ABP, VCF1, PSPH, HSPA9, N4BP2L2, ELMOD3, GRHPR, ARAP3, RHOQ, REX1BD, SLC6A8, DNAI4, DYNLT1, SLC29A3, HJURP, USP4, MBD5, TMPPE, KMT2E,
GAPDH, SMCHD1, RTEL1, EEF1AKMT3, SLC35B2, CPEB1, MAP3K6, NAGK, MYB, TXNDC12, ARF1, PIF1, RFT1, TCEA1, DAAM1, S100A4, ACLY, IFT20, SEPT5-GP1BB, UBXN8, ZMYM2, CTSB, CCS, RNF32-DT, VILL,
MROH8, LIMK1, RNF111, CNOT1, ZBED8L, PSPC1, PPIH, DAG1, SMIM14, DOK3, BAGE5, F11R, H2AZ1, ATP2C1, CD2BP2, ITPRID2, ABCB8, LGALS8-AS1, PTP4A2, DNAJC11, STK26, TBC1D14, RAB5A, CASS4, HTRA2,
SWI5, SPDYC, ASL, GPN3, SDE2, NDUFA1, C2CD5, STOML1, SPMIP8, ASAH1, SCN9A, RPS8, HEATR5B, DUSP10, S100Z, SEC11A, TTC21A, S100A2, ADD2, MPV17, ZFAND3, MPDU1, PTRHD1, RHBDD1, COA5,
FADS1, HIBADH, TENT5C, BOLA3-DT, AFG2A, TFAM, ATR, THOC1, TENT2, EPS15, RGL2, BLVRB, MYL4, TREX1, POLE3, UBE3B, ZKSCAN5, SDHAF3, LAMTOR4, LBH, RNF182, COA6, ZFP91, HSPA4, EZH2,
NSDHL, LDHA, MMADHC, PRDM10-DT, TMEM214, PRORSD1P, RSPH3, NUP205, TRA2A, MIR1306, TBC1D22B, SLC25A15, ANTXR2, EMP3, FAM149B1, GAPVD1, ZNF335, INHA, TMEM62, ANO8, ZNF513, ZNF800, CCDC47, PRR11, AAK1,
CNKSR3, AP4E1, CCT6A2P, ATXN2L, PCF11, DENND3, IRF2BP2, SKIC3, URB1, ATP5MF, SNRPD3, MDH1, SH2B3, SLC12A9, RPUSD3, ATP5MC1, SYNCRIP, ESPL1, PARP4, MCM4, SDCCAG8, TRMT112, ERCC1, PDXK, KIF18B,
LMBRD2, ST7, RPL31, HACL1, SIRT5, MAP7D1, UQCR11, FBXO11, RNF123, MPC2, MINDY4, LAMTOR2, ANLN, IDH1, SEC24A, TAF1B, SLC25A45, CITED4, CCDC28B, OXLD1, SNX14, RAP1GDS1, ATIC, AGPS, SYVN1,
ISG20, S100A1, FSCN1, BBLN, MIMS2, UBALD1, KRTAP10-6, ANKRD50, SP3, LINC00482, INTS12, HLTF, NUDT9, TES, NDUFS5, MED19, MLXIPL, ZC3H12A, MIR196A1, KANSL3, USP37, LNPK, CAPG, TMEM175, GP6,
PMF1, AASDHPPT, FTL, EHD1, GET1, CD164, CCDC6, RAB5IF, SACK1H, LOC284865, ALKBH5, ENTPD3-AS1, GAL3ST4, CWC25, RPS14, PPOX, GP1BB, IPO13, TRIM24, MOGS, GATA1, PSMA4, KIAA0825, RPN2, SLC4A2,
ATP5MC3, SDSL, PYCR1, NBAS, CLTCL1, SUOX, IREB2, UBQLN1, TMEM248, PCBP1-AS1, PCYT1A, YBEY, ATG2A, SCNM1, MIR191, EIF5B, AMN1, GORASP2, GALE, CYBA, C16orf95, SPAG5-AS1, ADAM17, LOC284837, AKR1A1,
MAP2K5, CBLL1, ACIN1, HNRNPH3, BHLHE40, BABAM2, SP5, AAAS, SCRN2, S100A13, SRXN1, LINC01011, RMI1, ASB6, SPART-AS1, UBE2Q2P1, ING2, POLR2B, WSB2, RBM38, PPP2R5B, FABP5P3, TNFRSF10A-DT, MAT2B, ZNF2,
NAMPT, SRP72, EIF2B3, SNAI1, FOSL1, SMC4, PUS10, ZNF770, RBSN, N4BP2, HSDL2, RAD1, CNOT4, CFAP298, SNORA71D, REEP4, HNRNPL, NCOA4, NUCB2, MIR3613, PPIL6, SOCS2, BCL2L11, LOC647323, RUNDC1,
EXOC3L4, AKR1E2, SLC7A6, KRCC1, RAB11FIP5, SERPINH1, PDZD8, GDF9, ABHD3, TLCD1, MRPS31, EEF1AKMT1, PIM2, GGCT, TFR2, UBE3C, DDX42, MRM1, SLC39A8, SLC25A28, AGPAT1, TRUB2, UNC13D, SUPT4H1, FNDC11,
SNORA17A, MIR141, ARHGAP12, LOC100506207, UBE2F-SCLY, DEPDC1B, EGR3, TRNAU1AP, DLD, UTS2B, PRR12, POLA2, PCK2, POFUT4, DUS4L, LOC727710, LRRC8C, LINC01816, GAB1, EFTUD2, ITSN1, XPO1, TGIF2, AKR7A2, TUFT1,
RHOF, SYF2, FKBP15, PTDSS1, RTN3, CNPPD1, SNX17, RTN4, SP8, METTL4, LOC100129518, THRB, LMNA, CLHC1, NUDT1, SNX13, KIAA1143, H4C8, LRRC61, STK11, KPNB1, FURIN, SH3GL3, ADPGK, VASN,
CSKMT, SUSD1, DDIAS, IFT88, LETMD1, PHF19, TPP1, RRP9, MPLKIP, SEC24D, FAM219B, MARCHF3, FBXO17, NCSTN, MIER1, CBX3P2, CCDC137, STK40, TMX2-CTNND1, USP35, ZNF768, PEX6, TMEM185B, DPM2, IPO7,
GSDMD, CAPZA1, PJA2, MIR4258, SPRY4, ACOT7, SS18, LOC100131496, METTL8, CD55, MACROD1, COQ8A, PPAT, ZC2HC1C, PEAR1, KHDRBS1, GOLGA2, FAM133B, DDAH2, CATSPERZ, RSRC1, NALF1, CDK5, GOLGA4, PLK1,
C1RL-AS1, YTHDF2, ELP2, MIR648, KCNH2, SNCG, TPI1P2, MTDH, WDPCP, MARCHF7, INTS6L, SMG7, PTEN, TMEM63A, ETV3, UFSP2, SRSF1, DGCR8, HECTD3, ST3GAL2, ZNF718, CEP57, LOC100506746, MIR4757, CUX1,
MRM2, ZNF644, TM4SF19-DYNLT2B, ZFPM1, METTL2B, HAX1, DSG2, MTF1, CUL1, HSPA1L, FBXW11, THBS3, PDAP1, CASP6, PHLDA2, UBE2D3, TMEM242, MFN2, SLC35B3, UROD, PMAIP1, IER5, BRWD1-AS1, NRSN2, MIR4664,
MAPDA, ECM1, GNB2, LINC00324, DNAAF19, SNORD38A, PITPNM1, CDK19, DNAJC3, ZNF3, PIGW, VAT1, ZBTB5, KCTD10, PSMB7, PTPN12, LETM2, CCDC50, CEP192, CNPY4, LPAR5, IKBKG, CETN2, RCCD1, AFDN-DT,
C10orf71, RHOC, PKN1, LRIG2, DNAAF10, DNAJC28, NADK, STAT3, PIK3R3, CLK1, TSGA10, CCT6A, EFHC1, CRAT, BTBD19, MYC, HDHD2, ACP2, DNAJC27, CXCL2, COQ4, PPIA, GOT1, SON, CDNF,
POGLUT2, BET1L, AARS1, GGA1, MYL6, AGBL3, C9orf85, TCAIM, ATP6V1A, USP3, APOC1, OGG1, NPAT, UBQLN4, RAD9B, ZSCAN31, PBK, NECAP2, BZW2, ARMH3, C11orf71, BAGE, NACA, RUSC1-AS1, ERLIN2,
ASXL2, SLC9A1, LNP1, CUL5, ZMYND8, SSBP4, MCEE, LOC100289230, PYM1, AUNIP, BCL7B, MGST3, FOXO3, DNAAF5, P2RX6, CYP51A1, FBXO24, BAHD1, ARL4A, METTL5, PSAP, ERCC6, NAA50, TOR4A, ADI1,
MRPS23, TATDN3, TAF8, PKP4, CCT3, FGF5, RBKS, RAD52, ESCO1, TESK1, UBALD2, PRMT9, EZR, PTPN23, SEMA4B, CARINH, HNRNPA2B1, LOC256880, KLHL21, B2M, SOS1, LZTR1, ZNF646, KIF20A, ZC3HAV1,
APEH, TXNDC9, FMC1, FSAF1, VPS33B, DOCK8-AS1, CALU, UQCC3, PKLR, ZNF512, DEDD2, ESRRA, EIF2AK3, DSN1, PIGN, MAP1B, TMUB1, NUDT6, DARS2, NOP14-AS1, GTPBP4, CMC2, FAM76B, SNRPG, CYB561,
RAD23B, MTRFR, SLC35A4, DNAJB12, COXFA4, COASY, CCDC82, CXXC1, FXR1, FIS1, GLUL, STXBP5, STAT6, SKP2, ESYT2, HEXIM1, EXOSC8, NR0B2, TOE1, ANKMY2, ZFYVE19, STAM, ACAD11, RNF44, SMARCD2,
TNFRSF10B, TRMT2A, TMEM131L, HNRNPD, PRADC1, ZNF398, KBTBD3, MRPL17, TIGD6, RPS6KA1, PLOD1, GMNN, PTPRN, DCAF4, POLR3G, VAMP5, MATCAP2, HSD17B11, LEKR1, EFHC2, CERT1, LINC00339, GABPB1-IT1, CCDC87, VRK2,
S100A11, ARSK, MRPS27, TCEANC2, HSF2BP, PPP1R9B, LATS1, HNRNPF, RBM33, DDIT3, DNAJB9, ULK3, SNORD1C, COL8A2, DRG1, MTFR1L, MTMR4, MIR3661, CHMP3, PLEKHB2, NIF3L1, PTCD2, GSTP1, ELOVL1, DYNC2I2,
NIBAN1, NASP, UNC45A, MIR425, TSPAN32, PPP1R13L, VAPB, ABHD17B, MYBPHL, MIR4492, UBAC2, CTDSPL2, RPL5, DNAJC30, TMEM64, NPC1, CMIP, RNF213, ANO6, OLMALINC, GMCL1, PER1, SNAI3, HEBP2, C11orf21,
NSD3, BBS7, PROCA1, SERINC5, FAM216A, NDUFV3, FECH, BLOC1S4, TP53I3, LYRM7, SYPL1, BBS5, TMC8, SPG11, TNFRSF1A, ERBB3, BCL9L, EEF1AKMT2, AGTRAP, MBTPS1, SPDEF, FAH, CASD1, DDIT4, KLHL18,
UQCRH, LINC00526, C6orf62, ITGAV, VWDE, CDC42, ODAD1, ETV1, ZSCAN30, ORAI3, MATR3, ZBTB3, CFL1, UPP1, RPP25L, CENPO, STIP1, CPQ, CAT, BRK1, RPS27A, CSDE1, LASP1, STXBP3, CERS2,
NAB2, HDAC11, PCID2, POLR3D, HSD17B4, SHPRH, DTL, SFR1, ASIC4, MRGBP, RHOT1, ANKRD34A, DARS1, YES1, C20orf203, THUMPD3, LOC646626, DHX30, MADD, PJVK, RNASEH2B, WDR59, ZSCAN25, ATP6V0E1, ATAD2B,
NDC80, LCLAT1, MIR4646, RNF32, MIR4658, MAT2A, NCBP1, ACTR1B, ALDH1A2, WDR45, IL40, KMT5C, GULP1, PRTFDC1, LRRC8B, TOP1MT, C1RL, TPD52L1, MLLT11, FZD4, ANAPC15, RABGEF1, TMX2, PRKDC, TIMM17A,
RNASET2, ST6GAL1, HMX3, OSBPL8, LPXN, ABHD14B, TRIM33, NAPRT, SF3A3, POC1B, ZNF271P, GMPPA, CKLF-CMTM1, CISD2, DDX50, FLJ42351, SENP6, POR, APOLD1, KLHDC10, MIR182, KBTBD6, RBM14-RBM4, ANKRD13B, PITHD1,
IER3, MFSD11, PRRT1, SETD5, RABEP2, CD2AP, ZNF394, TNIK, TUBA1C, MSN, MELTF, PPIG, TCP11L2, RNF4, DCTD, SYNGR4, PUM1, SETDB2, B3GNT2, TIPARP-AS1, CTDSP1, STING1, MTNAP1, LOC153684, PMS2P4,
DGCR6L, KIF2C, RRM2, PLA2G6, LAPTM4A, MBNL1, SLC33A1, BAGE2, RAPGEF6, OXCT1, SLC67A2, ZNF33B, PAFAH2, ANKRD12, MITD1, CD63, TRAPPC12, UBE2B, LZIC, HPD, TNK2, DLEU1, SCAND1, LOC100132356, TCHP,
SLC25A44, PBLD, MFSD2B, SLC33A2, CHCHD5, EIPR1, YDJC, MRPS18C, SETD2, FBXO8, CYP20A1, MIR4426, DAP, VPS26C, SNHG20, PARP3, ORC2, HSPG2, TMEM135, HILPDA, KEL, FLNC, RNF139, TOMM6, ARHGDIA,
TOB1, IL6ST, CDC42SE1, GPAT3, MLLT6, DCTN4, SLC60A2, BAZ1A, LOC286059, CCDC12, ZNF184, RETSAT, CD59, CCDC174, MRPL55, CRYZL1, RIPK2, RCOR3, MNT, SNORD55, MBD6, RFX3, FBXO30, FASTK, H4C1,
TATDN2, LNPEP, ZBTB35, ATP5IF1, ENTPD7, TOMM7, USO1, FBXO22, CREB3L1, CYC1, RALBP1, SHTN1, KDM3A, MTRF1L, C2orf42, C3orf18, ABCC10, DCAF6, PPP1R12B, SEPHS2, ICE2, CLCF1, THAP7, ABCD1, WNK4,
LUC7L2, TPK1, GGNBP2, MRPL1, FYTTD1, NSUN4, CRACR2B, RMND1, LOC81691, ELL2, HMBOX1, RSRP1, KRT18, NADK2, NFX1, HMGN2, CSRNP1, TNFAIP8, SNORD93, RANBP1, NECAB3, CFAP418, GARS1, CSNK1G3, LOC100132215,
MIR145, C1GALT1, TIGD4, TRAF4, CC2D1B, ACBD5, PSMG3, HDAC6, MLF1, FCHSD2, CHTOP, ZNF767P, ASNS, KLF1, FGFR1OP2, KAT6A, SARS1, KLF6, TUBB6, PLEKHO2, CDC14A, GALK2, ZBTB25, AQP3, DDX56,
MDM4, DNAJB6, FLVCR1, EIF5A2, SNORA17B, GTPBP3, DAZAP2, LOC100130880, GTPBP2, UBE4B, SRSF7, SAGE1, CETN3, GYPC, TXN, RFESD, PIP5KL1, ITPR1, NDUFA5, BMS1, CRLF3, ZNF775, TMEM217, PHTF1, FAAP20,
MORN4, ORC1, ACOT13, GUCD1, RAB33B, MIR3655, BAGE4, RAB40C, ADGRF3, NEK8, INTS6, NCKAP1, ABCA11P, C8orf44, IMMP2L, CCT7, RAB23, CYRIB, EXTL2, FDXR, ACAA1, RPL10A, SNRPA1, IKZF4, TNFAIP1,
ATP23, TFCP2, RINT1, COPA, ZRANB2-AS1, B4GALT3, BAZ1B, TRIM23, CCND3, NEAT1, FKBP5, EGFL7, TRIM8, RBM45, PPP1R15A, SEMA7A, FBXO4, COX7A2L, NFYC, MIR1205, METTL13, MIR1915HG, ECD, MFAP3, LOC339807,
PSMD3, C15orf40, UFD1, LINC02908, TMPO, PBX2, DMXL2, CBS, USPL1, LBR, DCP2, SFT2D3, KIF14, ATP6V1F, TKT, STT3B, MIR130B, BRCA1, CA8, MTHFR, NR1D1, IFT70B, MIR636, MTFR1, LRRC8D,
RPRD2, LYSMD1, METTL21A, SPRTN, NKIRAS2, PDE4A, SNORD48, GALNT4, H1-0, NSL1, DBT, OGFOD2, MRPL36, PLXNB3, SPATA2L, COG3, DRC9, ADAMTS14, CYSTM1, RCSD1, ZCCHC24, CCNL1, SLC38A1, RHOH, GTF3C2,
ABHD11, ZNF385A, MRPS28, HIGD1A, HBP1, ZNF595, MYO18B, GIN1, LOC728743, ZBTB47, MED20, SNORA9, TOMM40L, DLX1, FOXH1, SLC9D1, UNC50, ANXA2, MLH1, STAM2, RICTOR, STAG3L4, CNPY2, GUSB, MAP3K20,
NBR1, RTEL1-TNFRSF6B, BNIP1, SHC1, SMARCC1, SREK1, PPA1, ZNF219, TOB2, RAC2, MIR3618, LZTS2, TXNIP, LOC145783, PPP1R8, SRP14, SLC30A7, UBE2E3, INTS10, MARS1, TSLIG1, NQO2, BTD, TSTD2, SPAG5,
GSK3B, SLC45A3, SYNJ2, LIPT1, ECE1, ABHD14A, RIC8A, PDIA4, HIGD2A, BIVM, ANKHD1-EIF4EBP3, MIR143, RPA2, ERI2, ZNF789, TRA2B, TMEM245, ACHE, MPG, SINHCAF, ANXA5, CDC45, OSGIN1, ATP1B3, NUP214,
C8orf44-SGK3, ORC4, DCAF11, URB1-DT, WASL, CENPU, THAP5, C9orf43, PXT1, ULK1, CRYAB, ALG5, TBC1D5, TRIM46, SNHG6, CTSL, TMEM18, SSH1, SNHG15, LOC100630918, ABHD2, PURB, RPS27L, VPS29, KGD4,
YARS1, PSMC3IP, CHD3, BRD8, BAZ2B, MDN1, TMEM69, U2AF1, ZFP91-CNTF, DYNC1I2, SPTBN4, RAD54L, DOCK8, HERC1, TTC27, IST1, NFU1, MXD3, CDC42BPG, GRSF1, CCSER2, SRRM2, UGP2, NAPEPLD, KSR1,
MRTO4, BTF3L4, TARBP2, EYA3, SNX33, LRBA, GRK6, CHMP1B, CLPX, FOXN2, RBM4B, C11ORF48, HSPA14, BRWD1, RTKN, TMEM209, MTHFD2, TRIM59, COPS6, SRD5A3, LIN9, TMEM258, PPP1R3E, GART, KRT8,
ARPC1A, DNAJC27-AS1, STMP1, NCBP2, MIR4738, TSPAN17, CARD19, TMEM183BP, PEX16, DCLRE1B, EIF4EBP2, TCIRG1, BOLA3, UBE2Q1, GINS4, ALKBH2, MLST8, NDUFAF6, SOX18, MPHOSPH10, SREBF1, KLHL27, CHCHD4, ASCC1, ZNF862,
NCAPG2, IGF2BP1, GIPR, EIF2B5, AP3B1, RCC1L, MAP2K7, EDEM1, ING1, STRIP2, NBEAL2, ALDH1B1, NDUFA2, PPP2R5A, SGMS1, UBE2H, RNF34, MED18, HADHB, KRTCAP2, FLVCR1-DT, CAV1, CAB39L, SESN1, UFSP1,
DNA2, RIF1, PSMG1, SLC5A11, LOC100506368, ICAM5, RUFY2, UCP3, GPR3, ENO1-AS1, PHLDB1, ENKUR, CDC42EP4, TAF12, PDLIM5, TOGARAM1, C15orf61, ZSCAN12, KLHL12, FKBPL, APOM, WDSUB1, SPRR2A, ZNF487, PTPRVP,
MCFD2, PCSK9, TUBA4A, AKIRIN2, WDR13, RHEB, ST7L, MAD2L1BP, TDP2, CENPH, HLCS, DUSP13B, ARID2, PRPF38A, SLC25A37, SETD1A, CRELD1, PLEKHA8P1, NUDT13, UCP2, PRDM10, PCM1, NOP16, GMPR, NBPF1,
SMAD3, CENPN, SLC30A6, LINC01547, ZFYVE16, ANP32E, ZRANB3, COX18, DYNC2I1, BTG2, NDUFAF3, KIF9, MIR301B, SLC4A1, SUV39H1, DMTF1, SLC20A1, SCARNA16, CPOX, KLHL28, THG1L, SCAMP1, INTS8, JUN, IRF2,
YOD1, C1orf216, PPIF, LINC02897, CNOT9, MST1P2, GAK, ANKHD1, LRCH3, CDHR2, PEX13, ATP1A1-AS1, CDCA8, RPS6KA4, PDLIM4, HSPB2, NEK2, LMLN, MSH2, SLF1, WDR81, PAN2, P2RY1, MZT2A, METAP1D,
TMEM9, EPC2, PPRC1, ETF1, LOC440600, SLC26A1, RNF103, TNFRSF1B, AP5S1, LIMS1, ATAD2, SNHG4, TPP2, PFKFB4, FAM131A, CBX3, PAICS, AUP1, TRAPPC13, NMRAL1, CASP2, HEXB, ABHD14A-ACY1, MYO19, TANGO2,
ST3GAL1, PRCP, SLC25A51, MIR611, NEIL2, SEPTIN11, NUP35, ATM, EHD2, CREM, VIM, FASTKD4, ARMC5, CPED1, AGO1, SUGCT, IFT70A, YPEL4, MIR1908, SOAT1, DNAJC17, CITED2, BCLAF1, DXO, ZNF436,
G3BP1, SLC66A1, AXDND1, SEPTIN7, HSPB1, SLC16A1, SPI1, DBF4, HEXIM2, EPCIP-AS1, AFDN, MKRN1, TEX30, REL, ST6GALNAC4, UBC, USP48, CR1L, RBM43, HES1, HES4, ARF5, DYNC1LI1, USP1, POLG,
EXOC8, XPO7, CIZ1, ZNF526, MAN2A1, PA2G4, SIAH2, FAM114A2, LRRC8C-DT, CDK13, DCPH1, BBC3, KIFBP, CNOT8, DHX9, MIR4706, ANXA11, ATP6V0E2, ACTR3C, SLC19A2, VDAC2, RNF19A, SSBP1, FANCI, AQP10,
E2F2, TRMT61B, RBM10, NDC1, EIF4EBP3, AARSD1, WASF2, CRKL, RHBDD3, IQCC, WBP4, HDAC1, SLC25A32, RNF145, ZNF687, PHTF2, TMEM39B, LRP10, EIF4E, LPIN3, SLC11A2, ST7-OT4, NBR2, GUK1, NFE2L2,
HEMK1, MEPCE, GTF2I, UBL7, SLC39A1, CPSF1, LCORL, TMEM87B, P2RX4, HCG25, GPBP1L1, SAR1A, SLC6A19, TTC21B, TNFAIP3, ERP29, SERF2-C15ORF63, SACK1A, TMEM43, TUBA4B, BRIX1, ASH2L, PTPN4, ACTB, LSM1,
CLASP1, SNRNP200, ZYX, TSEN2, TXLNA, INTS13, TAGLN2, ESD, TMEM183A, KLHL22, PTGER3, HINT1, RNF41, GAR1, XRCC4, NOP14, FXYD5, UTP3, ADAMTS3, CLDN15, MKLN1, CYCS, TCF12, INSIG1, HMGB1,
UNK, DCAF17, CISH, GATD3, PKNOX1, FOXD2, HNMT, SMPD4, ABHD18, DYNLT2, GADD45A, ANAPC16, SNORA57, ECE2, ICAM1, ZNF391, LYSMD3, PKMYT1, OTX1, ZBED5, KCNQ1OT1, HNRNPLL, EPHB4, ACAT2, USP34,
CREB3L2, ABCF3, DECR1, HSPA8, CPLANE2, MED15, TSEN15, HBS1L, ZNF589, TINF2, LOC643770, METTL1, SELENOI, SKA2, MTMR12, TUBB2A, C6orf120, RAB1A, SPATC1L, EWSR1, ZNF165, CCDC142, VTRNA1-3, ARID1A, SEPTIN1,
TARS1, SMPD2, CFAP36, AASDH, KLC1, NUP155, MYEOV, ZHX1, PSRC1, TCP1, ZNF696, PRECSIT, ZNF341, NUDT15, PDCD6IP, S100PBP, ACAD10, TUBA1B, SMARCA5, PITPNA, SERPINF1, CD58, PABIR1, PPIL4, FERMT3,
ABCB6, EXOSC4, JADE1, COPG1, TPGS2, DPP8, GSTCD, MASTL, TMSB4X, WNT3, WDR37, CALM2, SPAG9, CRTAP, OGDH, MRPL34, SYNC, CSPP1, VPS28, IMPDH1, LOC100130691, MFSD8, TMEM143, SND1, SLC25A1,
CAMKMT, GPN2, SPHK1, MARCHF6, CDC42EP1, KCTD20, AIDA, RELCH, DAGLB, ZNF74, TMSB10, FLJ13224, FTCD, MGST2, BYSL, NR1H3, SMG7-AS1, TPD52L2, SLC39A6, PRMT2IP, DHRS3, NUP210, MEIS2, CYREN, LOC344967,
CRCP, MAPK14, MOB4, PDSS1, HMGB2, SLC40A1, SNHG32, CEP57L1, WT1, TM9SF2, RBM7, ARPC5L, TAF6, HNRNPK, MIR320A, IWS1, TRIP6, ZNF280A, COQ10A, GRK4, GCHFR, SYNGAP1, TRIM13, CHPT1, BAG4,
HMGN4, CCDC116, PTPA, IL6, SOD1, MUTYH, IK, DDX21, RNF217, SEC22C, NMNAT1, IBA57, TBL1X, MYL12A, SMIM29, SLC12A4, SZRD1, THNSL1, GNB1L, FAM53C, YWHAG, PHACTR4, TMEM60, DRC8, BAGE3,
TAX1BP1, DAP3, DSCR9, SETX, FTH1, TEAD3, TNFRSF8, SFXN5, TIMM17B, PRKCB, NT5C3A, MIR4710, RBBP4, SUGT1, MIR1915, ENO1, NEU1, CTSH, PRDX1, KBTBD2, H3C1, DDX1, ZNF92, RBM3, HMOX2,
CORO1C, SLC31A1, SIPA1, FDPS, MFAP1, SKIDA1, KCNK5, LENEP, POLR1G, BCAP31, CUL7, ZNF37BP, RFX1, ARL6IP6, CEP44, QRFP, P4HTM, IGF2BP3, ST7-AS1, TK2, TIPARP, TTC3, DNAJC7, MIR4727, TIMM10B,
RCAN3, ZNF436-AS1, POU6F1, PIGV, ZNF786, YME1L1, BCL10, PAXBP1, ATF2, SRF, RALB, LOC100506844, GLS, FKBP8, LBX2, USP9X, ZNF425, MIR1282, CTNNBIP1, CDC73, CLCN2, UBXN10, THOC2, NSMAF, BROX,
RPL21, GABPB2, RREB1, TBCC, ZNF76, FOS, COMT, MAN2A2, RETREG2, THAP7-AS1, PTPN18, TIMCC, MOCOS, PDS5A, CLCN6, PFKFB2, NABP1, DDHD2, ELP6, COG5, TRIB1, CACNA2D4, TRAPPC9, ADK, ATF6B,
ZNF280B, TM4SF19, MIR92B, CCDC71L, NRF1, HNRNPA0, RXRA, NBN, ANKIB1, C1orf174, MRPS25, TP53BP1, SLC38A10, DSTYK, PRKRIP1, CEP170, POLR2H, MRPL18, AKAP9, SUPT16H, ATP8B2, VANGL1, MRPL23, ABCC5, LAPTM5,
SNHG7, MYH7B, TTC32, GPATCH11, ARRB1, IFT80, IFITM1, UBASH3A, GLB1, CYBRD1, STAU2, SLC39A13, ACVRL1, FYCO1, SCG3, PREPL, COX5B, PRDX5, GPBP1, KIFC3, P4HA1, ING3, ELOVL6, LIPC, STYXL1,
DUSP1, MTIF3, SCAF11, AP3M1, EIF2B4, KATNB1, MAFK, METAP2, LRCH4, DIPK2A, NUP54, PPIE, STOM, ALKBH8, SNIP1, PEX14, TET1, POLR3GL, TMEM97, IFNAR1, MIR4687, AFG3L2, HCFC1R1, RSPH14, CCRL2,
HNRNPA3, GSTK1, PCGF1, SIL1, KLHL8, SETD1B, OPA3, AP5Z1, PLA2G12A, G3BP2, TRIM56, SLX9, TOR1AIP1, TMEM267, EPM2AIP1, INPP5B, PTMA, VGF, HSPA4L, LMAN2, MIR3193, EIF1B, MIR22HG, HDAC2, SAP30,
POP7, GLRX3, ACY1, SMIM12, MRPL30, EPB42, UBAP2, LOC389247, ADAM15, RPIA, SPRYD4, CHCHD3, PCMT1, MRPL57, FHL3, ARFIP1, LOC100289361, IQGAP2, LCN2
